# LILRB2

Organism: Homo sapiens
Source: miEAA, NPInter mature

microRNAs (13):
hsa-miR-1207-3p, hsa-miR-27a-3p, hsa-miR-3139, hsa-miR-370-3p, hsa-miR-4265, hsa-miR-4296, hsa-miR-4297, hsa-miR-4322, hsa-miR-515-3p, hsa-miR-519e-3p, hsa-miR-555, hsa-miR-585-3p, hsa-miR-765
